Organism: Homo sapiens
Source: Gene Ontology annotations
Aspect: molecular function
Evidence codes: IBA biological aspect of ancestor; IDA direct assay; IEA electronic annotation; TAS traceable author statement

Genes annotated directly (5):
- FPR1: enables, TAS PMID:10820279; IDA PMID:12218158; IDA PMID:22859307; IBA; 1 more
- FPR2: enables, TAS PMID:1374236; IBA
- FPR3: enables, TAS PMID:8198572; IBA
- GPR32 (G protein-coupled receptor 32): enables, IBA
- GPR32P1 (GPR32 pseudogene 1): enables, IBA

GO term: N-formyl peptide receptor activity
Combining with an N-formyl peptide to initiate a change in cell activity.
Identifier: GO:0004982
Synonyms: Fmet-leu-phe receptor
Parent terms: is a G protein-coupled peptide receptor activity
